Inositol phosphate metabolism
Caenorhabditis elegans, WormEnrichr library KEGG 2019

Set type: genes taking part in a curated pathway

Genes (34):
age-1, alh-8, C54E4.5, C56A3.8, daf-18, egl-8, figo-1, gpap-1, inos-1, inpp-1, ipmk-1, ipp-5, lfe-2, mtm-1, mtm-3, mtm-6, ocrl-1, pifk-1A, pifk-1B, piki-1, pisy-1, plc-1, plc-3, plc-4, ppk-1,
ppk-2, ppk-3, sac-2, sacm-1L, tpi-1, ttx-7, unc-26, vps-34, ZC8.6
